Transcription factor: STAG1 (STAG1 cohesin complex component) (part 3 of 5)
Species: Homo sapiens
Database: TFLink, small- and large-scale evidence

Targets, continued:
IQGAP2, IQGAP3, IQSEC1, IQUB, IRAG1, IRAG2, IRAK1, IRAK1BP1, IRAK2, IRAK3, IRAK4, IREB2, IRF1, IRF2, IRF2BP1, IRF2BP2, IRF2BPL, IRF3, IRF4, IRF5, IRF6, IRF7, IRF8, IRF9, IRGC,
IRGQ, IRS1, IRS2, IRX1, IRX2, IRX2-DT, IRX3, IRX4, IRX5, IRX6, ISCA1, ISCA2, ISCU, ISG15, ISG20, ISG20L2, ISL1, ISL2, ISLR, ISLR2, ISM1, ISM2, ISOC1, ISOC2, IST1,
ISX, ISY1, ISYNA1, ITCH, ITFG1, ITFG2, ITGA1, ITGA10, ITGA11, ITGA2, ITGA2B, ITGA3, ITGA4, ITGA5, ITGA6, ITGA7, ITGA8, ITGA9, ITGAD, ITGAE, ITGAL, ITGAM, ITGAV, ITGAX, ITGB1,
ITGB1BP1, ITGB2, ITGB3, ITGB3BP, ITGB4, ITGB5, ITGB6, ITGB7, ITGB8, ITIH1, ITIH3, ITIH4, ITIH5, ITK, ITLN2, ITM2A, ITM2B, ITM2C, ITPA, ITPK1, ITPKA, ITPKB, ITPKC, ITPR1, ITPR2,
ITPR3, ITPRID1, ITPRID2, ITPRIP, ITPRIPL1, ITPRIPL2, ITSN1, ITSN2, IVD, IVL, IVNS1ABP, IWS1, IZUMO1, IZUMO1R, IZUMO2, IZUMO4, JADE1, JADE2, JADE3, JAG1, JAG2, JAGN1, JAK1, JAK2, JAK3,
JAKMIP1, JAKMIP2, JAKMIP3, JAM2, JAM3, JARID2, JAZF1, JCHAIN, JDP2, JHY, JKAMP, JMJD1C, JMJD4, JMJD6, JMJD7, JMJD8, JMY, JOSD1, JOSD2, JPH1, JPH2, JPH3, JPH4, JPT1, JPT2,
JRK, JRKL, JSRP1, JTB, JUN, JUNB, JUND, JUP, KALRN, KANK1, KANK2, KANK3, KANK4, KANSL1, KANSL1L, KANSL2, KANSL3, KANTR, KARS1, KASH5, KAT14, KAT2A, KAT2B, KAT5, KAT6A,
KAT6B, KAT7, KAT8, KATNA1, KATNAL1, KATNAL2, KATNB1, KATNBL1, KATNIP, KAZALD1, KAZN, KBTBD12, KBTBD13, KBTBD2, KBTBD3, KBTBD4, KBTBD6, KBTBD7, KCMF1, KCNA1, KCNA10, KCNA2, KCNA3, KCNA4, KCNA5,
KCNA6, KCNA7, KCNAB1, KCNAB2, KCNAB3, KCNB1, KCNB2, KCNC1, KCNC3, KCNC4, KCND1, KCND2, KCND3, KCNE2, KCNE3, KCNF1, KCNG1, KCNG2, KCNG3, KCNG4, KCNH1, KCNH2, KCNH3, KCNH4, KCNH6,
KCNH7, KCNH8, KCNIP1, KCNIP2, KCNIP3, KCNIP4, KCNJ1, KCNJ10, KCNJ11, KCNJ12, KCNJ14, KCNJ2, KCNJ3, KCNJ4, KCNJ5, KCNJ5-AS1, KCNJ6, KCNJ8, KCNJ9, KCNK1, KCNK10, KCNK12, KCNK13, KCNK15, KCNK16,
KCNK17, KCNK18, KCNK3, KCNK4, KCNK5, KCNK6, KCNK7, KCNK9, KCNMA1, KCNMB1, KCNMB3, KCNMB4, KCNN1, KCNN2, KCNN3, KCNN4, KCNQ1, KCNQ2, KCNQ3, KCNQ4, KCNQ5, KCNS1, KCNS2, KCNS3, KCNT1,
KCNV1, KCP, KCTD1, KCTD10, KCTD11, KCTD12, KCTD13, KCTD14, KCTD15, KCTD16, KCTD17, KCTD18, KCTD19, KCTD2, KCTD20, KCTD21, KCTD3, KCTD4, KCTD5, KCTD6, KCTD7, KCTD8, KCTD9, KDELR1, KDELR2,
KDELR3, KDF1, KDM1A, KDM1B, KDM2A, KDM2B, KDM3A, KDM3B, KDM4A, KDM4B, KDM4C, KDM4D, KDM5A, KDM5B, KDM5C, KDM5D, KDM6A, KDM6B, KDM7A, KDM8, KDR, KDSR, KEAP1, KGD4, KHDC1,
KHDC1L, KHDC3L, KHDC4, KHDRBS1, KHDRBS2, KHDRBS3, KHK, KHNYN, KHSRP, KIAA0040, KIAA0232, KIAA0319, KIAA0319L, KIAA0408, KIAA0513, KIAA0586, KIAA0753, KIAA0825, KIAA0930, KIAA1143, KIAA1191, KIAA1210, KIAA1217, KIAA1328, KIAA1549,
KIAA1549L, KIAA1586, KIAA1614, KIAA1671, KIAA1755, KIAA1958, KIAA2012, KIAA2013, KICS2, KIDINS220, KIF11, KIF12, KIF13A, KIF13B, KIF14, KIF15, KIF16B, KIF17, KIF18A, KIF18B, KIF19, KIF1A, KIF1B, KIF1C, KIF20A,
KIF20B, KIF21A, KIF21B, KIF22, KIF23, KIF25, KIF26A, KIF26B, KIF27, KIF2A, KIF2B, KIF2C, KIF3A, KIF3B, KIF3C, KIF4A, KIF5A, KIF5B, KIF5C, KIF6, KIF7, KIF9, KIFAP3, KIFBP, KIFC1,
KIFC2, KIFC3, KIN, KIR3DX1, KIRREL1, KIRREL2, KIRREL3, KISS1, KISS1R, KIT, KITLG, KIZ, KL, KLB, KLC1, KLC2, KLC3, KLC4, KLF1, KLF10, KLF11, KLF13, KLF14, KLF15, KLF16,
KLF17, KLF2, KLF3, KLF4, KLF5, KLF6, KLF7, KLHDC1, KLHDC10, KLHDC2, KLHDC3, KLHDC4, KLHDC7A, KLHDC7B, KLHDC8B, KLHDC9, KLHL10, KLHL11, KLHL12, KLHL13, KLHL17, KLHL18, KLHL2, KLHL20, KLHL21,
KLHL22, KLHL23, KLHL24, KLHL25, KLHL26, KLHL27, KLHL29, KLHL3, KLHL30, KLHL31, KLHL32, KLHL33, KLHL35, KLHL36, KLHL38, KLHL40, KLHL42, KLHL5, KLHL6, KLHL7, KLHL8, KLHL9, KLK1, KLK10, KLK13,
KLK14, KLK15, KLK2, KLK4, KLK5, KLK6, KLK7, KLK8, KLK9, KLLN, KLRC4, KLRC4-KLRK1, KLRD1, KLRG1, KLRG2, KLRK1, KMO, KMT2A, KMT2B, KMT2C, KMT2D, KMT2E, KMT5A, KMT5B, KMT5C,
KNCN, KNDC1, KNL1, KNOP1, KNSTRN, KNTC1, KPNA1, KPNA2, KPNA3, KPNA4, KPNA5, KPNA6, KPNA7, KPNB1, KPRP, KPTN, KRABD2, KRABD3, KRABD4, KRABD5, KRAS, KRCC1, KREMEN1, KREMEN2, KRI1,
KRIT1, KRR1, KRT10, KRT10-AS1, KRT13, KRT15, KRT18, KRT19, KRT27, KRT3, KRT36, KRT4, KRT5, KRT7, KRT72, KRT73, KRT74, KRT76, KRT79, KRT8, KRT80, KRT81, KRT82, KRT83, KRT85,
KRT86, KRT9, KRTAP10-10, KRTAP10-12, KRTAP10-2, KRTAP10-4, KRTAP10-5, KRTAP10-6, KRTAP10-7, KRTAP10-8, KRTAP10-9, KRTAP12-1, KRTAP12-3, KRTAP23-1, KRTAP5-10, KRTAP5-5, KRTAP5-7, KRTAP5-8, KRTAP5-9, KRTAP6-2, KRTAP7-1, KRTCAP2, KRTCAP3, KRTDAP, KSR1,
KSR2, KTI12, KTN1, KXD1, KY, KYAT1, KYNU, L1CAM, L1TD1, L2HGDH, L3HYPDH, L3MBTL1, L3MBTL2, L3MBTL4, LACC1, LACRT, LACTB, LACTB2, LACTBL1, LAD1, LAG3, LAGE3, LAMA1, LAMA2, LAMA3,
LAMA4, LAMA5, LAMB1, LAMB2, LAMB3, LAMC1, LAMC2, LAMC3, LAMP1, LAMP2, LAMP3, LAMTOR1, LAMTOR2, LAMTOR3, LAMTOR4, LAMTOR5, LANCL1, LANCL2, LAP3, LAPTM4A, LAPTM4B, LAPTM5, LARGE1, LARGE2, LARP1,
LARP1B, LARP4, LARP4B, LARP6, LARP7, LARS1, LARS2, LAS1L, LASP1, LASP1NB, LAT, LAT2, LATS1, LATS2, LAX1, LAYN, LBH, LBHD1, LBHD2, LBP, LBX1, LBX2, LCA5, LCA5L, LCAT,
LCE1A, LCE1C, LCE1D, LCE1E, LCE1F, LCE2A, LCE3A, LCE4A, LCK, LCLAT1, LCMT1, LCMT2, LCN10, LCN12, LCN15, LCN2, LCN6, LCN8, LCN9, LCNL1, LCOR, LCORL, LCP1, LCP2, LCTL,
LDAF1, LDAH, LDB1, LDB3, LDHA, LDHAL6A, LDHC, LDHD, LDLR, LDLRAD1, LDLRAD2, LDLRAD3, LDLRAD4, LDLRAP1, LDOC1, LEAP2, LEF1, LEFTY1, LEFTY2, LEMD1, LEMD2, LEMD3, LENEP, LENG8, LEO1,
LEP, LEPR, LEPROT, LEPROTL1, LETM1, LETM2, LETMD1, LEUTX, LFNG, LGALS1, LGALS12, LGALS2, LGALS3, LGALS3BP, LGALS4, LGALS7, LGALS8, LGALS9C, LGALSL, LGI1, LGI2, LGI3, LGI4, LGMN, LGR4,
LGR5, LGR6, LHB, LHCGR, LHFPL2, LHFPL3, LHFPL4, LHFPL5, LHFPL6, LHFPL7, LHPP, LHX2, LHX3, LHX4, LHX5, LHX8, LHX9, LIAS, LIAT1, LIF, LIG1, LIG3, LIG4, LILRB1, LIM2,
LIMA1, LIMCH1, LIMD1, LIMD2, LIME1, LIMK1, LIMK2, LIMS1, LIMS2, LIN28A, LIN37, LIN52, LIN54, LIN7A, LIN7B, LIN7C, LIN9, LINC02694, LINC02881, LINC02898, LINC02961, LINC03040, LINC03041, LINC03042, LINGO1,
LINGO3, LINGO4, LINS1, LIPA, LIPC, LIPG, LIPH, LIPT1, LIPT2, LITAF, LITAFD, LIX1, LIX1L, LKAAEAR1, LLGL1, LLGL2, LLPH, LMAN1L, LMAN2, LMAN2L, LMBR1, LMBR1L, LMBRD1, LMBRD2, LMCD1,
LMF1, LMF2, LMLN, LMNA, LMNB1, LMNB2, LMNTD1, LMO1, LMO2, LMO3, LMO4, LMO7, LMO7DN, LMOD1, LMTK1, LMTK2, LMTK3, LMX1A, LMX1B, LNP1, LNPEP, LNX1, LNX2, LOC100505841, LOC102723971,
LOC102724159, LOC102724594, LOC112694756, LOC114841037, LOC400499, LOC402624, LOC440313, LOC441493, LOC645967, LOC730098, LONP1, LONP2, LONRF1, LONRF2, LONRF3, LOX, LOXHD1, LOXL1, LOXL2, LOXL3, LOXL4, LPAR1, LPAR2, LPAR3, LPAR5,
LPAR6, LPCAT1, LPCAT2, LPCAT3, LPCAT4, LPGAT1, LPIN1, LPIN2, LPIN3, LPO, LPP, LPXN, LRAT, LRATD1, LRATD2, LRBA, LRCH1, LRCH3, LRCH4, LRCOL1, LRFN1, LRFN2, LRFN3, LRFN4, LRFN5,
LRGUK, LRIF1, LRIG1, LRIG2, LRIG3, LRIT1, LRMDA, LRP1, LRP10, LRP11, LRP12, LRP2, LRP2BP, LRP3, LRP4, LRP5, LRP5L, LRP6, LRP8, LRPAP1, LRPPRC, LRR1, LRRC1, LRRC10, LRRC10B,
LRRC14, LRRC14B, LRRC15, LRRC17, LRRC20, LRRC23, LRRC24, LRRC25, LRRC26, LRRC27, LRRC28, LRRC3, LRRC30, LRRC32, LRRC34, LRRC36, LRRC37A3, LRRC37B, LRRC38, LRRC3B, LRRC3C, LRRC4, LRRC40, LRRC41, LRRC42,
LRRC43, LRRC45, LRRC46, LRRC47, LRRC49, LRRC4B, LRRC4C, LRRC52, LRRC53, LRRC55, LRRC56, LRRC57, LRRC58, LRRC59, LRRC63, LRRC7, LRRC71, LRRC73, LRRC74A, LRRC74B, LRRC75A, LRRC75B, LRRC8A, LRRC8B, LRRC8C,
LRRC8D, LRRC8E, LRRC9, LRRCC1, LRRD1, LRRFIP1, LRRIQ3, LRRK1, LRRK2, LRRN1, LRRN2, LRRN3, LRRN4, LRRN4CL, LRRTM1, LRRTM3, LRRTM4, LRSAM1, LRTM2, LRTOMT, LRWD1, LSG1, LSM1, LSM10, LSM11,
LSM12, LSM14A, LSM14B, LSM2, LSM3, LSM4, LSM5, LSM6, LSM7, LSM8, LSMEM1, LSMEM2, LSP1, LSR, LSS, LST1, LTA, LTA4H, LTAP1, LTB, LTB4R, LTB4R2, LTBP1, LTBP2, LTBP3,
LTBP4, LTBR, LTC4S, LTF, LTK, LTN1, LTO1, LTV1, LUC7L, LUC7L2, LUC7L3, LURAP1, LURAP1L, LUZP1, LUZP2, LVRN, LXN, LY6D, LY6G5C, LY6K, LY75, LY86, LY9, LYAR, LYG2,
LYL1, LYN, LYNX1, LYNX1-SLURP2, LYPD1, LYPD2, LYPD3, LYPD4, LYPD5, LYPD6, LYPD6B, LYPD8, LYPLA1, LYPLA2, LYPLAL1, LYRM1, LYRM2, LYRM4, LYRM7, LYRM9, LYSMD1, LYSMD2, LYSMD3, LYSMD4, LYST,
LYZ, LZIC, LZTFL1, LZTR1, LZTS1, LZTS2, LZTS3, M1AP, M6PR, MAB21L1, MAB21L2, MAB21L4, MACC1, MACF1, MACIR, MACO1, MACROD1, MACROD2, MACROH2A1, MACROH2A2, MAD1L1, MAD2L1, MAD2L1BP, MAD2L2, MADCAM1,
MADD, MAEA, MAEL, MAF, MAF1, MAFA, MAFB, MAFF, MAFG, MAFK, MAG, MAGED2, MAGEE1, MAGEF1, MAGEH1, MAGEL2, MAGI1, MAGI2, MAGI3, MAGIX, MAGOH, MAGOHB, MAGT1, MAIP1, MAJIN,
MAK, MAK16, MAL, MALL, MALRD1, MALSU1, MALT1, MAMDC4, MAML1, MAML2, MAML3, MAMLD1, MAMSTR, MAN1A1, MAN1A2, MAN1B1, MAN1C1, MAN2A1, MAN2A2, MAN2B1, MAN2B2, MAN2C1, MANBA, MANBAL, MANEA,
MANEAL, MANF, MANSC1, MAOA, MAP1A, MAP1B, MAP1LC3A, MAP1LC3B, MAP1LC3B2, MAP1LC3C, MAP1S, MAP2, MAP2K1, MAP2K2, MAP2K3, MAP2K4, MAP2K5, MAP2K6, MAP2K7, MAP3K1, MAP3K10, MAP3K11, MAP3K12, MAP3K13, MAP3K14,
MAP3K15, MAP3K2, MAP3K20, MAP3K21, MAP3K3, MAP3K4, MAP3K5, MAP3K6, MAP3K7, MAP3K8, MAP3K9, MAP4, MAP4K1, MAP4K2, MAP4K3, MAP4K4, MAP4K5, MAP6, MAP6D1, MAP7, MAP7D1, MAP7D2, MAP9, MAPDA, MAPK1,
MAPK10, MAPK11, MAPK12, MAPK13, MAPK14, MAPK1IP1L, MAPK3, MAPK6, MAPK7, MAPK8, MAPK8IP1, MAPK8IP2, MAPK8IP3, MAPK9, MAPKAP1, MAPKAPK2, MAPKAPK3, MAPKAPK5, MAPKBP1, MAPRE1, MAPRE2, MAPRE3, MAPT, MARCHF1, MARCHF10,
MARCHF2, MARCHF3, MARCHF4, MARCHF5, MARCHF6, MARCHF7, MARCHF8, MARCHF9, MARCKS, MARCKSL1, MARCO, MARF1, MARK1, MARK2, MARK3, MARK4, MARS1, MARS2, MARVELD1, MARVELD2, MARVELD3, MAS1, MASP2, MAST1, MAST2,
MAST3, MAST4, MASTL, MAT1A, MAT2A, MAT2B, MATCAP1, MATCAP2, MATK, MATN1, MATN2, MATN3, MATN4, MATR3, MAU2, MAVS, MAX, MAZ, MB, MB21D2, MBD1, MBD2, MBD3, MBD3L1, MBD4,
MBD5, MBD6, MBIP, MBLAC1, MBLAC2, MBNL1, MBNL2, MBNL3, MBOAT1, MBOAT2, MBOAT7, MBP, MBTD1, MBTPS1, MBTPS2, MC1R, MC2R, MC3R, MC5R, MCAM, MCAT, MCC, MCCC1, MCEE, MCEMP1,
MCF2L, MCF2L2, MCFD2, MCHR1, MCIDAS, MCL1, MCM10, MCM2, MCM3, MCM3AP, MCM4, MCM5, MCM6, MCM7, MCM8, MCM9, MCMBP, MCMDC2, MCOLN1, MCOLN2, MCOLN3, MCPH1, MCRIP1, MCRIP2, MCRS1,
MCTP1, MCTP2, MCU, MCUB, MCUR1, MDC1, MDFI, MDFIC, MDGA1, MDGA2, MDH1, MDH1B, MDH2, MDK, MDM2, MDM4, MDN1, MDP1, MDS2, ME1, ME2, ME3, MEA1, MEAF6, MEAK7,
MECOM, MECP2, MECR, MED1, MED10, MED11, MED12, MED12L, MED13, MED13L, MED14, MED15, MED16, MED17, MED18, MED19, MED20, MED21, MED22, MED23, MED24, MED25, MED26, MED27, MED28,
MED29, MED30, MED31, MED4, MED6, MED8, MED9, MEDAG, MEF2A, MEF2B, MEF2C, MEF2D, MEFV, MEGF10, MEGF6, MEGF8, MEGF9, MEI1, MEIG1, MEIOC, MEIOSIN, MEIS1, MEIS2, MEIS3, MELK,
MELTF, MEMO1, MEN1, MEOX1, MEOX2, MEPCE, MERTK, MESD, MESP1, MESP2, MEST, MET, METAP1, METAP1D, METAP2, METRN, METRNL, METTL1, METTL13, METTL14, METTL15, METTL16, METTL17, METTL18, METTL21A,
METTL22, METTL23, METTL24, METTL25, METTL25B, METTL26, METTL27, METTL2A, METTL2B, METTL3, METTL4, METTL5, METTL6, METTL8, METTL9, MEX3A, MEX3B, MEX3C, MEX3D, MFAP1, MFAP2, MFAP3, MFAP3L, MFAP4, MFF,
MFGE8, MFHAS1, MFN1, MFN2, MFNG, MFRP, MFSD1, MFSD11, MFSD12, MFSD2A, MFSD2B, MFSD6, MFSD6L, MFSD8, MGA, MGAM, MGARP, MGAT2, MGAT3, MGAT4A, MGAT4B, MGAT4C, MGAT4D, MGAT5, MGAT5B,
MGLL, MGME1, MGMT, MGP, MGRN1, MGST2, MGST3, MIA, MIA-RAB4B, MIA2, MIA3, MIB1, MIB2, MICAL1, MICAL2, MICAL3, MICALL1, MICALL2, MICB, MICOS10, MICOS10-NBL1, MICOS13, MICU1, MICU2, MICU3,
MID1IP1, MID2, MIDEAS, MIDN, MIEF1, MIEF2, MIEN1, MIER1, MIER2, MIF, MIF4GD, MIGA1, MIGA2, MIIP, MIMS1, MIMS2, MINAR1, MINDY1, MINDY2, MINDY3, MINDY4, MINK1, MINPP1, MIOS, MIOX,
MIP, MIPEP, MIPOL1, MIR1915HG, MIS12, MIS18A, MIS18BP1, MISFA, MISO1, MISP, MISP3, MITD1, MITF, MIX23, MIXL1, MKI67, MKKS, MKLN1, MKNK1, MKNK2, MKRN1, MKRN2, MKRN2OS, MKRN3, MKS1,
MKX, MLC1, MLEC, MLF1, MLF2, MLH1, MLH3, MLKL, MLLT1, MLLT10, MLLT11, MLLT3, MLN, MLNR, MLPH, MLST8, MLX, MLXIP, MLXIPL, MLYCD, MMAA, MMAB, MMACHC, MMADHC, MMD,
MMD2, MMEL1, MMP10, MMP11, MMP14, MMP15, MMP16, MMP17, MMP19, MMP21, MMP23B, MMP24, MMP24OS, MMP25, MMP9, MMRN1, MMRN2, MMS19, MMS22L, MMUT, MN1, MNAT1, MND1, MNDA, MNMIP1,
MNS1, MNT, MNX1, MOB1A, MOB1B, MOB2, MOB3A, MOB3B, MOB3C, MOCOS, MOCS1, MOCS2, MOCS3, MOGAT1, MOGAT3, MOGS, MOK, MON1A, MON1B, MON2, MORC1, MORC2, MORC3, MORC4, MORF4L1,
MORF4L2, MORN1, MORN2, MORN3, MORN4, MORN5, MOSMO, MOSPD1, MOSPD2, MOSPD3, MOV10, MOV10L1, MOXD1, MPC1, MPC1L, MPC2, MPDU1, MPDZ, MPG, MPHOSPH10, MPHOSPH6, MPHOSPH8, MPHOSPH9, MPI, MPL,
MPLKIP, MPND, MPO, MPP1, MPP2, MPP3, MPPE1, MPPED1, MPPED2, MPRIP, MPST, MPV17, MPV17L2, MPZ, MPZL1, MPZL2, MPZL3, MRAP2, MRAS, MRC1, MRC2, MRE11, MREG, MRFAP1, MRFAP1L1,
MRGBP, MRGPRD, MRGPRE, MRGPRF, MRGPRG, MRGPRX4, MRI1, MRM1, MRM2, MRM3, MRNIP, MRO, MROH1, MROH2A, MROH5, MROH6, MROH8, MRPL10, MRPL11, MRPL12, MRPL13, MRPL14, MRPL15, MRPL16, MRPL17,
MRPL18, MRPL19, MRPL2, MRPL20, MRPL21, MRPL22, MRPL24, MRPL27, MRPL28, MRPL3, MRPL30, MRPL32, MRPL33, MRPL34, MRPL35, MRPL36, MRPL37, MRPL38, MRPL39, MRPL4, MRPL40, MRPL41, MRPL42, MRPL43, MRPL44,
MRPL46, MRPL47, MRPL48, MRPL49, MRPL50, MRPL51, MRPL52, MRPL53, MRPL54, MRPL55, MRPL57, MRPL58, MRPL9, MRPS10, MRPS11, MRPS12, MRPS14, MRPS15, MRPS16, MRPS17, MRPS18A, MRPS18B, MRPS18C, MRPS2, MRPS21,
MRPS22, MRPS23, MRPS25, MRPS26, MRPS27, MRPS28, MRPS30, MRPS31, MRPS33, MRPS34, MRPS35, MRPS5, MRPS6, MRPS7, MRPS9, MRRF, MRS2, MRTFA, MRTFB, MRTO4, MS4A1, MS4A10, MS4A13, MS4A14, MS4A15,
MS4A6E, MS4A7, MS4A8, MSANTD1, MSANTD2, MSANTD3, MSC, MSGN1, MSH2, MSH3, MSH4, MSH5, MSH6, MSI1, MSI2, MSL1, MSL2, MSL3, MSLN, MSLNL, MSMB, MSMO1, MSMP, MSN, MSRA,
MSRB1, MSRB2, MSRB3, MST1, MST1R, MSTO1, MSX1, MSX2, MT1A, MT1B, MT1E, MT1F, MT1G, MT1H, MT1X, MT2A, MT3, MT4, MTA1, MTA2, MTA3, MTAP, MTARC1, MTARC2, MTBP,
MTCH1, MTCH2, MTCL1, MTCL2, MTCP1, MTDH, MTERF1, MTERF2, MTERF3, MTERF4, MTF1, MTF2, MTFMT, MTFP1, MTFR1, MTFR1L, MTFR2, MTG1, MTG2, MTHFD1, MTHFD1L, MTHFD2, MTHFD2L, MTHFR, MTHFS,
MTHFSD, MTIF2, MTIF3, MTLN, MTM1, MTMR10, MTMR11, MTMR12, MTMR14, MTMR2, MTMR3, MTMR4, MTMR6, MTMR7, MTMR9, MTNAP1, MTNR1A, MTNR1B, MTO1, MTOR, MTPAP, MTPN, MTR, MTRES1, MTREX,
MTRF1, MTRF1L, MTRFR, MTRNR2L12, MTRNR2L8, MTRR, MTSS1, MTSS2, MTTP, MTURN, MTUS1, MTUS2, MTX1, MTX2, MUC1, MUC12, MUC17, MUC3A, MUC5AC, MUC5B, MUCL1, MUL1, MUS81, MUSTN1, MUTYH,
MVB12A, MVB12B, MVD, MVK, MVP, MX1, MX2, MXD1, MXD3, MXD4, MXI1, MXRA7, MXRA8, MYADM, MYADML2, MYB, MYBBP1A, MYBL1, MYBL2, MYBPC2, MYBPC3, MYBPH, MYBPHL, MYC, MYCBP,
MYCBP2, MYCBPAP, MYCL, MYCN, MYD88, MYDGF, MYEF2, MYEOV, MYF5, MYG1, MYH10, MYH15, MYH3, MYH6, MYH7, MYH9, MYL10, MYL11, MYL12A, MYL12B, MYL2, MYL3, MYL5, MYL6, MYL6B,
MYL7, MYL9, MYLIP, MYLK, MYLK2, MYLK3, MYMK, MYMX, MYNN, MYO10, MYO15A, MYO15B, MYO18A, MYO18B, MYO19, MYO1A, MYO1B, MYO1C, MYO1D, MYO1E, MYO1F, MYO1G, MYO1H, MYO3A, MYO5A,
MYO5B, MYO5C, MYO6, MYO7A, MYO7B, MYO9A, MYO9B, MYOC, MYOCD, MYOD1, MYOF, MYOG, MYOM2, MYOM3, MYORG, MYOZ1, MYOZ3, MYPOP, MYRF, MYRIP, MYSM1, MYT1L, MYZAP, MZB1, MZF1,
MZT1, MZT2A, MZT2B, N4BP1, N4BP2, N4BP2L1, N4BP2L2, N4BP3, NAA10, NAA15, NAA16, NAA20, NAA25, NAA30, NAA35, NAA38, NAA40, NAA50, NAA60, NAA80, NAAA, NAALADL1, NAALADL2, NAB2, NABP1,
NABP2, NACA, NACAD, NACC1, NACC2, NADK, NADK2, NADSYN1, NAE1, NAF1, NAGA, NAGK, NAGLU, NAGPA, NAGS, NAIF1, NALCN, NALF1, NALF2, NANOS1, NANOS2, NANOS3, NANP, NANS, NAP1L1,
NAP1L2, NAP1L4, NAP1L5, NAP1L6P, NAPA, NAPB, NAPEPLD, NAPG, NAPRT, NAPSA, NARF, NARS1, NARS2, NASP, NAT1, NAT10, NAT14, NAT16, NAT2, NAT9, NATD1, NAV1, NAV2, NAXD, NAXE,
NBAS, NBDY, NBEA, NBEAL1, NBEAL2, NBL1, NBN, NBPF1, NBPF11, NBPF12, NBPF14, NBPF15, NBPF19, NBPF26, NBPF3, NBPF9, NBR1, NCALD, NCAM1, NCAM2, NCAN, NCAPD2, NCAPD3, NCAPG, NCAPG2,
NCAPH, NCAPH2, NCBP1, NCBP2, NCBP2AS2, NCBP2L, NCBP3, NCCRP1, NCDN, NCEH1, NCF2, NCF4, NCK1, NCK2, NCKAP1, NCKAP1L, NCKAP5, NCKAP5L, NCKIPSD, NCLN, NCMAP, NCOA1, NCOA2, NCOA3, NCOA4,
NCOA5, NCOA6, NCOA7, NCOR1, NCOR2, NCR2, NCR3LG1, NCS1, NCSTN, NDC1, NDC80, NDE1, NDEL1, NDFIP1, NDFIP2, NDN, NDNF, NDOR1, NDRG1, NDRG2, NDRG3, NDRG4, NDST1, NDST2, NDST3,
NDUFA1, NDUFA10, NDUFA11, NDUFA12, NDUFA13, NDUFA2, NDUFA3, NDUFA5, NDUFA6, NDUFA7, NDUFA8, NDUFA9, NDUFAB1, NDUFAF1, NDUFAF2, NDUFAF3, NDUFAF4, NDUFAF5, NDUFAF6, NDUFAF7, NDUFAF8, NDUFB1, NDUFB10, NDUFB11, NDUFB2,
NDUFB3, NDUFB4, NDUFB5, NDUFB6, NDUFB7, NDUFB8, NDUFB9, NDUFC1, NDUFC2, NDUFC2-KCTD14, NDUFS1, NDUFS2, NDUFS3, NDUFS4, NDUFS5, NDUFS6, NDUFS7, NDUFS8, NDUFV1, NDUFV2, NDUFV3, NEB, NEBL, NECAB1, NECAB2,
NECAB3, NECAP1, NECAP2, NECTIN1, NECTIN2, NECTIN4, NEDD1, NEDD4, NEDD4L, NEDD8, NEDD8-MDP1, NEDD9, NEFH, NEFL, NEFM, NEGR1, NEIL1, NEIL2, NEIL3, NEK1, NEK10, NEK11, NEK2, NEK3, NEK4,
NEK5, NEK6, NEK7, NEK8, NEK9, NELFA, NELFB, NELFCD, NELFE, NELL1, NELL2, NEMF, NEMP1, NEMP2, NENF, NEO1, NES, NET1, NETO1, NETO2, NEU2, NEU4, NEURL1, NEURL1B, NEURL2,
NEURL3, NEURL4, NEUROD1, NEUROD2, NEUROD4, NEUROG1, NEUROG2, NEUROG3, NEXMIF, NEXN, NF1, NF2, NFAM1, NFASC, NFAT5, NFATC1, NFATC2, NFATC2IP, NFATC3, NFATC4, NFE2, NFE2L1, NFE2L2, NFE2L3, NFIA,
NFIB, NFIC, NFIL3, NFIX, NFKB1, NFKB2, NFKBIA, NFKBIB, NFKBID, NFKBIL1, NFKBIZ, NFRKB, NFS1, NFU1, NFX1, NFXL1, NFYA, NFYB, NFYC, NGB, NGDN, NGEF, NGF, NGFR, NGLY1,
NGRN, NHEJ1, NHERF1, NHERF2, NHERF4, NHLH1, NHLRC1, NHLRC2, NHLRC3, NHLRC4, NHP2, NHS, NHSL1, NHSL2, NHSL3, NIBAN1, NIBAN2, NIBAN3, NICN1, NICOL1, NID1, NID2, NIF3L1, NIFK, NIM1K,
NIN, NINJ1, NINJ2, NINL, NIP7, NIPA1, NIPA2, NIPAL1, NIPAL2, NIPAL3, NIPAL4, NIPBL, NIPSNAP1, NIPSNAP2, NIPSNAP3A, NIPSNAP3B, NISCH, NIT1, NIT2, NKAIN1, NKAIN2, NKAIN3, NKAIN4, NKAP, NKAPD1,
NKAPL, NKD1, NKD2, NKG7, NKIRAS1, NKIRAS2, NKPD1, NKRF, NKX1-1, NKX1-2, NKX2-1, NKX2-2, NKX2-3, NKX2-5, NKX2-6, NKX2-8, NKX3-1, NKX3-2, NKX6-1, NKX6-2, NKX6-3, NLE1, NLGN1, NLGN2, NLGN3,
NLK, NLN, NLRC3, NLRC4, NLRC5, NLRP1, NLRP12, NLRP14, NLRP3, NLRP4, NLRP6, NLRP8, NLRX1, NMB, NMBR, NMD3, NME1, NME2, NME3, NME4, NME5, NME6, NME7, NME8, NME9,
NMNAT1, NMNAT3, NMRAL1, NMRK1, NMRK2, NMT1, NMT2, NMU, NMUR1, NNAT, NNMT, NNT, NOA1, NOAZFP, NOB1, NOC2L, NOC3L, NOC4L, NOCT, NOD1, NOD2, NODAL, NOG, NOL10, NOL11,
NOL12, NOL3, NOL4, NOL4L, NOL6, NOL7, NOL8, NOL9, NOLC1, NOM1, NOMO3, NOP10, NOP14, NOP16, NOP2, NOP53, NOP56, NOP58, NOP9, NOPCHAP1, NOS1, NOS1AP, NOS3, NOSIP, NOTCH1,
NOTCH2NLA, NOTCH3, NOTCH4, NOTUM, NOVA1, NOVA2, NOX4, NOX5, NOXA1, NOXO1, NOXRED1, NPAP1, NPAS1, NPAS2, NPAS3, NPAS4, NPAT, NPB, NPC1, NPC1L1, NPC2, NPDC1, NPEPL1, NPEPPS, NPFF,
NPFFR1, NPHP1, NPHP3, NPHP4, NPHS1, NPHS2, NPIPB11, NPIPB12, NPIPB13, NPIPB2, NPIPB8, NPL, NPLOC4, NPM1, NPM2, NPM3, NPNT, NPPA, NPPB, NPPC, NPR1, NPR2, NPR3, NPRL2, NPRL3,
NPSR1, NPTX1, NPTX2, NPTXR, NPW, NPY, NPY1R, NPY2R, NPY5R, NQO1, NQO2, NR0B1, NR0B2, NR1D1, NR1D2, NR1H2, NR1H3, NR1I2, NR1I3, NR2C1, NR2C2, NR2C2AP, NR2E1, NR2E3, NR2F1,
NR2F2, NR2F6, NR3C1, NR3C2, NR4A1, NR4A2, NR4A3, NR5A1, NR6A1, NRARP, NRAS, NRBF2, NRBP2, NRCAM, NRDC, NRDE2, NREP, NRF1, NRG1, NRG2, NRG3, NRG4, NRGN, NRIP1, NRIP2,
NRIP3, NRK, NRL, NRN1, NRN1L, NRP1, NRP2, NRROS, NRSN1, NRSN2, NRTN, NRXN1, NRXN2, NRXN3, NSA2, NSD1, NSD2, NSD3, NSDHL, NSFL1C, NSG1, NSG2, NSL1, NSMAF, NSMCE1,
NSMCE2, NSMCE4A, NSMF, NSUN2, NSUN3, NSUN4, NSUN5, NSUN6, NSUN7, NT5C, NT5C1A, NT5C2, NT5C3A, NT5C3B, NT5DC1, NT5DC2, NT5DC3, NT5DC4, NT5E, NT5M, NTAN1, NTAQ1, NTF3, NTF4, NTHL1,
NTM, NTMT1, NTMT2, NTN1, NTN3, NTN4, NTN5, NTNG1, NTNG2, NTPCR, NTRK1, NTRK2, NTRK3, NTS, NTSR1, NTSR2, NUAK1, NUAK2, NUB1, NUBP1, NUBP2, NUBPL, NUCB1, NUCB2, NUCKS1,
NUCLEOLIN, NUDC, NUDCD1, NUDCD2, NUDCD3, NUDT1, NUDT11, NUDT12, NUDT13, NUDT14, NUDT15, NUDT16, NUDT16L1, NUDT17, NUDT18, NUDT19, NUDT2, NUDT21, NUDT22, NUDT3, NUDT4, NUDT4B, NUDT5, NUDT6, NUDT7,
NUDT8, NUDT9, NUF2, NUFIP1, NUFIP2, NUGGC, NUMA1, NUMB, NUMBL, NUP107, NUP133, NUP153, NUP155, NUP160, NUP188, NUP205, NUP210, NUP210L, NUP214, NUP37, NUP42, NUP43, NUP50, NUP54, NUP58,
NUP62, NUP85, NUP88, NUP93, NUP98, NUPR1, NUPR2, NUS1, NUSAP1, NUTF2, NUTM1, NVL, NWD1, NWD2, NXF1, NXN, NXNL1, NXNL2, NXPE3, NXPE4, NXPH1, NXPH2, NXPH3, NXPH4, NXT1,
NXT2, NYAP1, NYNRIN, OAF, OARD1, OAS2, OAS3, OASL, OAT, OAZ1, OAZ2, OAZ3, OBI1, OBP2B, OBSCN, OBSCN-AS1, OBSL1, OCC1, OCEL1, OCIAD2, OCRL, OCSTAMP, ODAD1, ODAD2, ODAD3,
ODAD4, ODAPH, ODC1, ODF2, ODF2L, ODF4, ODR4, OFD1, OGA, OGDH, OGDHL, OGFOD1, OGFOD2, OGFOD3, OGFR, OGFRL1, OGG1, OGT, OIP5, OLA1, OLFM1, OLFM2, OLFM3, OLFM4, OLFML2A,
OLFML2B, OLFML3, OLIG1, OLIG2, OLIG3, OMA1, OMP, ONECUT1, ONECUT2, ONECUT3, OOEP, OPA1, OPA3, OPALIN, OPCML, OPHN1, OPLAH, OPN3, OPN4, OPN5, OPRD1, OPRK1, OPRL1, OPTN, OR10AG1,
OR10G6, OR10H1, OR10H5, OR10J1, OR10S1, OR12D3, OR13G1, OR13J1, OR1F1, OR1I1, OR2AT4, OR2B11, OR2M4, OR2V1, OR3A2, OR4B1, OR4K2, OR4X2, OR51D1, OR51I2, OR52E5, OR56A3, OR5B12, OR5B2, OR5C1,
OR6A2, OR6B2, OR6B3, OR8S1, ORAI1, ORAI2, ORAI3, ORC1, ORC2, ORC3, ORC4, ORC5, ORC6, ORMDL1, ORMDL2, ORMDL3, OS9, OSBP2, OSBPL10, OSBPL11, OSBPL1A, OSBPL2, OSBPL3, OSBPL5, OSBPL6,
OSBPL7, OSBPL8, OSBPL9, OSCAR, OSCP1, OSER1, OSGEP, OSGEPL1, OSGIN1, OSGIN2, OSM, OSMR, OSR1, OSR2, OST4, OSTC, OSTF1, OSTM1, OTOA, OTOF, OTOG, OTOP2, OTOP3, OTOR, OTOS,
OTP, OTUB1, OTUD1, OTUD3, OTUD4, OTUD5, OTUD6B, OTUD7A, OTUD7B, OTULIN, OTULINL, OTX1, OTX2, OVCA2, OVCH1, OVOL1, OVOL2, OVOL3, OXCT1, OXER1, OXLD1, OXNAD1, OXR1, OXSM, OXSR1,
OXT, OXTR, P2RX1, P2RX2, P2RX3, P2RX4, P2RX5, P2RX6, P2RX7, P2RY1, P2RY11, P2RY14, P2RY2, P2RY6, P2RY8, P3H1, P3H2, P3H3, P3H4, P3R3URF, P3R3URF-PIK3R3, P4HA1, P4HA2, P4HA3, P4HB,
P4HTM, PA2G4, PAAF1, PAAT, PABIR1, PABIR2, PABIR3, PABPC1, PABPC1L, PABPC4, PABPC4L, PABPN1, PABPN1L, PACC1, PACRG, PACRGL, PACS1, PACS2, PACSIN1, PACSIN2, PACSIN3, PADI1, PADI2, PADI3, PADI4,
PADI6, PAF1, PAFAH1B1, PAFAH1B2, PAFAH1B3, PAFAH2, PAG1, PAGR1, PAH, PAICS, PAIP1, PAIP2, PAIP2B, PAK1, PAK1IP1, PAK2, PAK4, PAK5, PAK6, PALB2, PALD1, PALLD, PALM, PALM2AKAP2, PALM3,
PALS1, PALS2, PAM, PAM16, PAN2, PAN3, PANK1, PANK2, PANK3, PANK4, PANO1, PANX1, PANX2, PANX3, PAOX, PAPLN, PAPOLB, PAPOLG, PAPPA, PAPSS1, PAPSS2, PAQR3, PAQR4, PAQR5, PAQR6,
PAQR7, PAQR9, PARD3, PARD3B, PARD6A, PARD6B, PARD6G, PARK7, PARL, PARM1, PARN, PARP1, PARP10, PARP11, PARP14, PARP15, PARP16, PARP2, PARP3, PARP4, PARP6, PARP9, PARPBP, PARS2, PARVA,
PARVB, PARVG, PASK, PATJ, PATL1, PATZ1, PAWR, PAX1, PAX2, PAX3, PAX4, PAX5, PAX6, PAX7, PAX8, PAX9, PAXBP1, PAXIP1, PAXX, PBDC1, PBK, PBLD, PBOV1, PBRM1, PBX1,
PBX3, PBX4, PBXIP1, PC, PCARE, PCBD1, PCBD2, PCBP1, PCBP2, PCBP3, PCBP4, PCCA, PCCB, PCDH1, PCDH10, PCDH15, PCDH17, PCDH19, PCDH20, PCDH7, PCDH8, PCDH9, PCDHA1, PCDHA10, PCDHA12,
PCDHA13, PCDHA2, PCDHA3, PCDHA4, PCDHA6, PCDHA7, PCDHA8, PCDHAC1, PCDHB10, PCDHB11, PCDHB12, PCDHB13, PCDHB14, PCDHB15, PCDHB16, PCDHB2, PCDHB3, PCDHB4, PCDHB5, PCDHB6, PCDHB7, PCDHB8, PCDHB9, PCDHGA1, PCDHGA10,
PCDHGA11, PCDHGA12, PCDHGA2, PCDHGA3, PCDHGA4, PCDHGA5, PCDHGA6, PCDHGA7, PCDHGA8, PCDHGA9, PCDHGB1, PCDHGB2, PCDHGB3, PCDHGB4, PCDHGB5, PCDHGB6, PCDHGB7, PCDHGC3, PCDHGC4, PCDHGC5, PCED1A, PCED1B, PCF11, PCGF1, PCGF2,
PCGF3, PCGF5, PCGF6, PCID2, PCIF1, PCK1, PCK2, PCLAF, PCLO, PCM1, PCMTD1, PCMTD2, PCNA, PCNP, PCNT, PCNX1, PCNX2, PCNX3, PCNX4, PCOLCE, PCOLCE2, PCP2, PCP4, PCP4L1, PCSK1,
PCSK2, PCSK4, PCSK5, PCSK6, PCSK7, PCSK9, PCTP, PCYOX1L, PCYT1A, PCYT2, PDAP1, PDCD10, PDCD11, PDCD1LG2, PDCD2, PDCD2L, PDCD4, PDCD5, PDCD6, PDCD6IP, PDCD7, PDCL, PDCL2, PDCL3, PDE10A,
PDE11A, PDE12, PDE1B, PDE1C, PDE2A, PDE3A, PDE3B, PDE4A, PDE4B, PDE4C, PDE4DIP, PDE5A, PDE6B, PDE6D, PDE6G, PDE7A, PDE7B, PDE8A, PDE8B, PDE9A, PDF, PDGFA, PDGFB, PDGFC, PDGFD,
PDGFRA, PDGFRB, PDGFRL, PDHA1, PDHA2, PDHB, PDHX, PDIA2, PDIA3, PDIA4, PDIA5, PDIA6, PDIK1L, PDILT, PDK2, PDK3, PDK4, PDLIM1, PDLIM2, PDLIM3, PDLIM4, PDLIM5, PDLIM7, PDP1, PDPK1,
PDPN, PDPR, PDRG1, PDS5A, PDS5B, PDSS1, PDSS2, PDX1, PDXDC1, PDXK, PDXP, PDYN, PDZD2, PDZD4, PDZD7, PDZD8, PDZD9, PDZK1, PDZK1IP1, PDZRN3, PDZRN4, PEA15, PEAK1, PEAK3, PEAR1,
PEBP1, PEBP4, PECAM1, PECR, PEDS1, PEDS1-UBE2V1, PEF1, PEG10, PEG3, PELI1, PELI2, PELI3, PELO, PELP1, PEMT, PENK, PEPD, PER1, PER2, PER3, PERCC1, PERM1, PERP, PES1, PET100,
PET117, PEX1, PEX10, PEX11A, PEX11B, PEX11G, PEX12, PEX13, PEX14, PEX16, PEX19, PEX26, PEX3, PEX39, PEX5, PEX5L, PEX6, PEX7, PFAS, PFDN1, PFDN2, PFDN4, PFDN5, PFKFB1, PFKFB3,
PFKFB4, PFKL, PFKM, PFKP, PFN1, PFN2, PFN3, PFN4, PGAM1, PGAM2, PGAM5, PGAP1, PGAP2, PGAP3, PGBD1, PGBD2, PGBD3, PGBD4, PGBD5, PGCKA1, PGD, PGF, PGGHG, PGGT1B, PGK1,
PGLS, PGLYRP1, PGLYRP2, PGLYRP3, PGLYRP4, PGM1, PGM2, PGM2L1, PGM3, PGM5, PGP, PGPEP1, PGRMC2, PGS1, PHACTR1, PHACTR2, PHACTR3, PHACTR4, PHAF1, PHAX, PHB1, PHB2, PHC1, PHC2, PHC3
